Disease: newborn respiratory distress syndrome
Species: Xenopus tropicalis
Database: Alliance of Genome Resources disease annotations
Description: A respiratory failure that is characterized by deficiency of the surfactant coating the inner surface of the lungs, by failure of the lungs to expand and contract properly during breathing with resulting collapse, and by the accumulation of a protein-containing film lining the alveoli and their ducts.
Identifier: DOID:12716
Synonyms: NEONATAL RESPIRATORY DISTRESS; Neonatal Respiratory Distress Syndrome; pulmonary hypoperfusion syndrome of newborn; respiratory distress syndrome of newborn
Parent terms: is a respiratory failure; is a lung disease; is a Premature Infant Diseases
Child terms with annotated genes: autosomal recessive distal hereditary motor neuronopathy 1 (1); Hyaline Membrane Disease (1)
Evidence codes: IEA electronic annotation

Associated genes (27):
- sftpc (surfactant, pulmonary-associated protein C): marker via orthology, IEA based on SFTPC (Hsa), Sftpc (Rno) | implicated via orthology, IEA based on SFTPC (Hsa)
- abca3 (ATP binding cassette subfamily A member 3): implicated via orthology, IEA based on ABCA3 (Hsa)
- cat (catalase, gene 1): implicated via orthology, IEA based on CAT (Hsa)
- vegfa (vascular endothelial growth factor A): implicated via orthology, IEA based on Vegfa (Mmu)
- sftpa1 (surfactant protein A1): marker via orthology, IEA based on Sftpa1 (Rno)
- LOC100494743 (intercellular adhesion molecule 5): marker via orthology, IEA based on Icam1 (Rno)
- LOC108644500 (intercellular adhesion molecule 3): marker via orthology, IEA based on Icam1 (Rno)
- lpcat1 (lysophosphatidylcholine acyltransferase 1): implicated via orthology, IEA based on LPCAT1 (Hsa)
- sftpb (surfactant, pulmonary-associated protein B): implicated via orthology, IEA based on SFTPB (Hsa) | marker via orthology, IEA based on SFTPB (Hsa), Sftpb (Rno)
- epas1 (endothelial PAS domain protein 1): implicated via orthology, IEA based on Epas1 (Mmu)
- sftpa (surfactant, pulmonary-associated protein A): implicated via orthology, IEA based on SFTPA1 (Hsa); IEA based on SFTPA2 (Hsa) | marker via orthology, IEA based on Sftpa1 (Rno)
- scnn1a (sodium channel, non voltage gated 1 alpha subunit): implicated via orthology, IEA based on SCNN1A (Hsa)
- ndst1 (N-deacetylase/N-sulfotransferase (heparan glucosaminyl) 1): implicated via orthology, IEA based on Ndst1 (Mmu)
- cat.3 (catalase, gene 3): implicated via orthology, IEA based on CAT (Hsa)
- hmox1 (heme oxygenase 1): marker via orthology, IEA based on HMOX1 (Hsa)
- sod1 (superoxide dismutase 1): implicated via orthology, IEA based on SOD1 (Hsa)
- LOC100494903 (intercellular adhesion molecule 5): marker via orthology, IEA based on Icam1 (Rno)
- erf (ETS2 repressor factor): implicated via orthology, IEA based on ERF (Hsa)
- npsr1 (neuropeptide S receptor 1): implicated via orthology, IEA based on NPSR1 (Hsa)
- vegfb (vascular endothelial growth factor B): implicated via orthology, IEA based on Vegfa (Mmu)
- adcy9 (adenylate cyclase 9): implicated via orthology, IEA based on ADCY9 (Hsa)
- mbl2 (mannose binding lectin 2): marker via orthology, IEA based on MBL2 (Hsa)
- XB5952892 (uncharacterized XB5952892): implicated via orthology, IEA based on SFTPD (Hsa) | marker via orthology, IEA based on Sftpd (Rno)
- scnn1b (sodium channel, non voltage gated 1 beta subunit): marker via orthology, IEA based on SCNN1B (Hsa)
- LOC100496055 (pulmonary surfactant-associated protein D): implicated via orthology, IEA based on SFTPD (Hsa) | marker via orthology, IEA based on Sftpd (Rno)
- nkx2-1 (NK2 homeobox 1): implicated via orthology, IEA based on NKX2-1 (Hsa)
- cat.2 (catalase, gene 2): implicated via orthology, IEA based on CAT (Hsa)

Further genes annotated to more specific terms (2):
col2a1, ighmbp2
